Organism: Homo sapiens
Source: Harmonizome dataset DisGeNET Gene-Disease Associations
Set type: disease
Association: gene-disease associations curated from genetic association studies
Measurement: genetic association by data aggregation from genome-wide association and other genetic association studies

Genes (11):
ADA, CALCA, CXCL9, EWSR1, FBRS, FBXO8, KRT20, MS4A1, PLG, S100A12, TP53

Gene list: Chronic Peritoneal Effusion (Disorder)
Link: https://www.disgenet.org/browser/0/1/0/C0031144
